Organism: Homo sapiens
Source: DisGeNET, all sources
Class: Neoplastic Process

Score 0.3 or more (9):
PTEN, SDHB, PIK3CA, KLLN, AKT1, SDHD, SEC23B, FGFR2, SDHC

Score 0.1 to 0.3 (3):
- EGFR (epidermal growth factor receptor)
- TNF (tumor necrosis factor)
- NOD2 (nucleotide binding oligomerization domain containing 2)

Score below 0.1, mostly text-mined (258):
TEP1, BMPR1A, IL10, BRCA1, TP53, OSR1, IL23R, KLK3, BRCA2, CRP, SARDH, MTOR, HLA-DQA1, IFNG, IL17A, SMAD4, CEACAM6, SORD, TGM2, SDS, ACAD8, ATG16L1, ADA, BDNF, ERCC2,
ERCC3, NR3C1, GTF2H1, GTF2H2, GTF2H3, GTF2H4, HIF1A, IL1B, IL6, IL15, IL15RA, LCN2, LTA, PIK3CB, PIK3CD, PIK3CG, PLAG1, MAPK1, PROS1, SLC12A3, SST, STK11, TGFB1, TGFBI, TLR2,
TLR4, TPMT, HSP90B1, TSC1, VWF, NPEPPS, TNFSF15, PSAT1, IBD5, TESC, GTF2H5, MIR21, ACAT1, ACHE, ALB, ALDH1A1, APC, AR, ARSD, ATF3, BAX, BCL2, BGLAP, DDR1, CAMP,
CASP3, CAT, CAV1, SERPINH1, CCNH, CD86, CD40, CDH2, CDK7, ERCC8, CRK, MAPK14, CSH1, CSH2, CCN2, CYBB, CYP11A1, ACE, DEFB4A, DMBT1, DSC2, DSG2, TOR1A, EGF, ERCC5,
ERCC6, EYA1, EYA2, PTK2B, FAP, FGF2, FKBP5, FN1, GABPA, GAPDH, GCH1, GH1, GHSR, GLS, FFAR2, GPX1, HFE, HLA-DPB1, HLA-DQA2, HLA-DQB1, HLA-DRB4, HSPA9, IFNA1, IFNA13, IL4,
IL9, JAK2, KCNN4, RPSA, LBR, EPCAM, SMAD2, SMAD7, MAOA, MAT1A, MBL2, MAP3K5, MMP9, MSMB, MST1, MUC4, MUTYH, MYCN, NFE2L2, TNFRSF11B, PGF, ABCB1, PMS2, POMC, POU5F1,
PPIA, MAPK8, PROX1, PSMD7, RAP1A, RELA, RET, SCD, CCL2, CCL11, CCL20, SDC1, SLC2A1, SLC6A4, SLC11A1, STAT3, STAT5A, STAT5B, SYT1, ADAM17, TRBV20OR9-2, TFF3, TG, TIMP1, TNFRSF1A,
TNNI3, TSC2, UBC, VEGFA, VIM, AIMP2, HMGA2, GPR68, BFSP2, RASAL1, TP63, NR1I2, SQSTM1, SGCE, USP8, SLC16A4, SLC16A3, ARHGEF2, GRAP2, GDF15, CLOCK, DNAJC6, HEPH, DGCR2, ABCB6,
RABEPK, LANCL1, SEMA4D, AHSA1, TXNIP, CCR9, EBNA1BP2, KIF3A, FSTL1, TBC1D9, RNF19A, POLDIP2, PTPN22, HAVCR1, IL19, IL23A, MPC1, IL17D, SLC38A2, IL26, MYDGF, SUCNR1, SLURP1, HAMP, GORASP1,
P2RY12, WNK1, CYREN, TMPRSS13, KAT8, LMLN, IL17F, LYPD1, TAGAP, SLCO6A1, SIRPA, SPRED1, TMPRSS6, USF3, IL27, TCERG1L, ARMH1, GSTK1, ASPG, MIR19A, MIR206, MIR29B1, MIR29B2, DEFA1A3, POU5F1P3,
POU5F1P4, DEFB4B, MIR1290, LINC01672, OCLN, RN7SL263P, LOC110806263, H3P28

Disease: Hamartoma Syndrome, Multiple
UMLS: C0018553
